Gene list: Enlarged Thyroid Gland MP:0005355
Species: Mus musculus
Database: Enrichr library MGI Mammalian Phenotype Level 4 2024
Set type: genes associated with a phenotype
Resource: http://www.informatics.jax.org/

Genes (14):
Tg, Slc26a7, Hnf4a, Cfap161, Btbd3, Wdhd1, Slc5a5, Lamtor4, Rhobtb1, Thrb, Fgf14, Tpo, Stk26, Pdia6
